Compound: spermidine
Organism: Homo sapiens
Source: DSigDB
Evidence: text mining of abstracts

Genes named with it (32):
- SRMS (src-related kinase lacking C-terminal regulatory tyrosine and N-terminal myristylation sites): PMID 21861167, 24610711, 21458463, 21762220, 23056524, 22729051
- DHPS (deoxyhypusine synthase): PMID 21318875, 21850436, 19997760, 20194510, 21861168, 23525104
- REXO1L1P (REXO1 like 1, pseudogene): PMID 24359631, 19544002, 23396001, 24767111, 20112049, 20200489
- CASP3 (caspase 3): PMID 21314835, 21525776, 21290091, 20729713, 20729713, 22932872
- BBS9 (Bardet-Biedl syndrome 9): PMID 23024141, 24633861, 23243093, 23264506, 24554640, 23710059
- PRDX2 (peroxiredoxin 2): PMID 24610661, 24492485, 20661547, 25057263, 19782748, 23740398
- SLC7A1 (solute carrier family 7 member 1): PMID 20577801, 22867007, 22642098, 22996258, 21438385, 24777759
- ATP8A2 (ATPase phospholipid transporting 8A2): PMID 20159658, 22717137, 24592272, 21443947, 21814795, 23097746
- PCNA (proliferating cell nuclear antigen): PMID 19956991, 20931084, 21636549, 20627873, 23669448, 22357743
- INS (insulin): PMID 20920508, 21884931, 20056361, 20811357, 21114762, 20013009
- SLC25A20 (solute carrier family 25 member 20): PMID 20170637, 23076119, 24015562, 22387109, 22387109, 22024160
- LGALS13 (galectin 13): PMID 23990655, 23243091, 23125320, 24198054, 24408529, 24711587
- RSS: PMID 21721258, 21647366, 22118620, 21318891, 21318872, 21809077
- EIF5 (eukaryotic translation initiation factor 5): PMID 20942800, 21318875, 21818564, 21818564, 24306454, 20070887
- HOXD13 (homeobox D13): PMID 21387426, 19857911, 24417867, 24879707, 24847340
- MBTPS2 (membrane bound transcription factor peptidase, site 2): PMID 20692222, 23345430, 20212040, 21814793, 24659573, 20012117
- CFB (complement factor B): PMID 24891222, 20506713, 24782882, 23796724, 24874373
- MPO (myeloperoxidase): PMID 22867007, 23796724, 23961102, 21438385, 21561640, 24877669
- TYRP1 (tyrosinase related protein 1): PMID 23451087, 23814051, 24853758, 22394478, 22785252, 24901644
- SRM (spermidine synthase): PMID 20051267, 20035006, 22033918, 22042857, 20840600, 24492485
- AZIN1 (antizyme inhibitor 1): PMID 23022686, 24174210, 21303766, 21303766, 21330782, 22303665
- SMOX (spermine oxidase): PMID 21796433, 24583866, 21839041, 21318873, 20127992, 20000632
- SIRT1 (sirtuin 1): PMID 21339330, 23416930, 21460620, 21884931, 22925630
- AK5 (adenylate kinase 5): PMID 24556632, 21724960, 21948094, 22561591, 20382784, 20023054
- ATP1B1 (ATPase Na+/K+ transporting subunit beta 1): PMID 20937813, 19762559, 21972069, 24723394, 22265822
- SLC25A21 (solute carrier family 25 member 21): PMID 21515825, 22077408, 20531247, 22042857, 24013280, 20840600
- IL6 (interleukin 6): PMID 20480833, 20480833, 22996258, 21318888, 22433014, 24595185
- TNF (tumor necrosis factor): PMID 20480833, 20412874, 23603994, 23603994, 22433014
- CYTL1 (cytokine like 1): PMID 23243091, 23125320, 23104365, 24198054, 24801154, 24408529
- ROS1 (ROS proto-oncogene 1, receptor tyrosine kinase): PMID 21314835, 24112028, 20200489, 22479371, 22305067
- SHBG (sex hormone binding globulin): PMID 23562795, 22738864, 20728229, 22794926, 22118615, 22562773
- TXN (thioredoxin): PMID 22505428, 21464038, 21464038, 20627873, 20512387
